lipid hydroxylation
Homo sapiens, Gene Ontology annotations

The covalent attachment of a hydroxyl group to one or more fatty acids in a lipid.

Identifier: GO:0002933
Parent terms: is a lipid modification
Aspect: biological process
Evidence codes: IDA direct assay; IEA electronic annotation

Genes annotated directly (7):
- CYP2C8 (cytochrome P450 family 2 subfamily C member 8): involved in, IDA (part of steroid metabolic process) PMID:14559847
- CYP3A4 (cytochrome P450 family 3 subfamily A member 4): involved in, IDA (part of steroid metabolic process) PMID:14559847; IEA
- CYP3A7 (cytochrome P450 family 3 subfamily A member 7): involved in, IDA (part of steroid metabolic process) PMID:14559847
- CYP3A5 (cytochrome P450 family 3 subfamily A member 5): involved in, IDA (part of steroid metabolic process) PMID:14559847; IEA
- CYP2E1 (cytochrome P450 family 2 subfamily E member 1): involved in, IDA PMID:10553002
- CYP4A22 (cytochrome P450 family 4 subfamily A member 22): involved in, IDA PMID:10860550
- CYP1A1 (cytochrome P450 family 1 subfamily A member 1): involved in, IDA (part of steroid metabolic process) PMID:14559847
